# familial atrial fibrillation

Organism: Homo sapiens
Source: Harmonizome dataset DISEASES Text-mining Gene-Disease Association Evidence Scores
Set type: disease
Association: gene-disease associations from automated text-mining of biomedical literature
Measurement: association by text-mining

An atrial fibrillation that has_material_basis_in autosomal dominant inheritance of the familial atrial fibrillation (ATFB) genes. (Human Disease Ontology, DOID_0050650)

Genes (49):
- KCNQ1 (potassium voltage-gated channel subfamily Q member 1)
- KCNE1 (potassium voltage-gated channel subfamily E regulatory subunit 1)
- MYL7 (myosin light chain 7)
- KCNJ2 (potassium inwardly rectifying channel subfamily J member 2)
- KCNE3 (potassium voltage-gated channel subfamily E regulatory subunit 3)
- KCNE2 (potassium voltage-gated channel subfamily E regulatory subunit 2)
- NKX2-6 (NK2 homeobox 6)
- KCNH2 (potassium voltage-gated channel subfamily H member 2)
- GATA5 (GATA binding protein 5)
- SCN5A (sodium voltage-gated channel alpha subunit 5)
- FPGT (fucose-1-phosphate guanylyltransferase)
- PRKAR1B (protein kinase cAMP-dependent type I regulatory subunit beta)
- IRX4 (iroquois homeobox 4)
- SCN4B (sodium voltage-gated channel beta subunit 4)
- GJA5 (gap junction protein alpha 5)
- GATA6 (GATA binding protein 6)
- SLN (sarcolipin)
- CACNA1D (calcium voltage-gated channel subunit alpha1 D)
- GLE1 (GLE1 RNA export mediator)
- KCNC1 (potassium voltage-gated channel subfamily C member 1)
- NPPA (natriuretic peptide A)
- MIR133B (microRNA 133b)
- KCNJ3 (potassium inwardly rectifying channel subfamily J member 3)
- KCNA5 (potassium voltage-gated channel subfamily A member 5)
- KCNA2 (potassium voltage-gated channel subfamily A member 2)
- DLG5 (discs large MAGUK scaffold protein 5)
- EVC (EvC ciliary complex subunit 1)
- NPR3 (natriuretic peptide receptor 3)
- TBX5 (T-box transcription factor 5)
- HEY2 (hes related family bHLH transcription factor with YRPW motif 2)
- KCNJ5 (potassium inwardly rectifying channel subfamily J member 5)
- GREM2 (gremlin 2, DAN family BMP antagonist)
- HEY1 (hes related family bHLH transcription factor with YRPW motif 1)
- KCNE4 (potassium voltage-gated channel subfamily E regulatory subunit 4)
- KCNE5 (potassium voltage-gated channel subfamily E regulatory subunit 5)
- PITX2 (paired like homeodomain 2)
- SCN3B (sodium voltage-gated channel beta subunit 3)
- SCN2B (sodium voltage-gated channel beta subunit 2)
- GATA4 (GATA binding protein 4)
- FAF1 (Fas associated factor 1)
- PRKAR1A (protein kinase cAMP-dependent type I regulatory subunit alpha)
- CACNA2D4 (calcium voltage-gated channel auxiliary subunit alpha2delta 4)
- CACNB2 (calcium voltage-gated channel auxiliary subunit beta 2)
- MNX1 (motor neuron and pancreas homeobox 1)
- MGP (matrix Gla protein)
- KLF10 (KLF transcription factor 10)
- MME (membrane metalloendopeptidase)
- MECOM (MDS1 and EVI1 complex locus)
- SCN1B (sodium voltage-gated channel beta subunit 1)
